Organism: Mus musculus
Source: Gene Ontology annotations
Aspect: molecular function
Evidence codes: IDA direct assay

Genes annotated directly (1):
- Lhcgr: enables, IDA PMID:10493819

GO term: choriogonadotropin hormone binding
Binding to choriogonadotropin hormone, a heterodimer, with an alpha subunit identical to that of luteinizing hormone (LH), follicle-stimulating hormone (FSH) and thyroid-stimulating hormone (TSH), and a unique beta subunit.
Identifier: GO:0038106
Synonyms: chorionic gonadotrophin binding; chorionic gonadotropin binding
Parent terms: is a hormone binding
